translational initiation
Nakaseomyces glabratus CBS 138, Gene Ontology annotations

The process preceding formation of the peptide bond between the first two amino acids of a protein. This includes the formation of a complex of the ribosome, mRNA or circRNA, and an initiation complex that contains the first aminoacyl-tRNA.

Identifier: GO:0006413
Synonyms: translation initiation
Parent terms: is a metabolic process; part of translation
Child terms with annotated genes: cytoplasmic translational initiation (8)
Aspect: biological process
Evidence codes: IEA electronic annotation

Genes annotated directly: acts upstream of or within, IEA (10):
- CAGL0H00957g
- CAGL0L10978g
- TIF5 (translation initiation factor eIF5)
- CAGL0A01980g
- CAGL0K01045g
- CAGL0B03927g
- CDC33 (translation initiation factor eIF4E)
- CAGL0B01837g
- CAGL0J07678g
- CAGL0H02409g

Further genes annotated to more specific terms (6):
- CAGL0L02915g
- GCN3 (translation initiation factor eIF2B subunit alpha)
- CAGL0C01221g
- TIF34 (translation initiation factor eIF3 subunit i)
- CAGL0K08888g
- CAGL0G09669g
